Organism: Danio rerio
Source: Gene Ontology annotations
Aspect: molecular function
Evidence codes: IBA biological aspect of ancestor; IDA direct assay

Genes annotated directly (2):
- gcgra: enables, IDA PMID:19793957; IBA
- glp2r: enables, IBA

GO term: glucagon receptor activity
Combining with glucagon and transmitting the signal across the membrane by activating an associated G-protein; promotes the exchange of GDP for GTP on the alpha subunit of a heterotrimeric G-protein complex.
Identifier: GO:0004967
Parent terms: is a G protein-coupled peptide receptor activity
